Transcription factor: ZNF467 (zinc finger protein 467)
Species: Homo sapiens
Database: DoRothEA, low-confidence levels D and E
Confidence scale: A (highest, curated) to E (lowest, predicted from motifs or co-expression)

Confidence E, positive mode of regulation (576):
ABCA2 ABCA7 ABHD14A ABHD17A ABHD8 ABI3 ACAP3 ACE ACVR2B ADA ADAM15 ADAM33 ADAMTS10 ADAMTS7 ADAMTSL5 ADCY4 ADD2 ADGRG3 ADIPOR2 ADISSP ADM5 AFMID AGPAT1 AGPAT2 AGRN
AGTRAP AIPL1 ANKRD13B ANKRD13D ANO7 ANO8 ANTKMT AP2A2 APC2 APOBR ARAP3 ARHGAP27 ARHGAP4 ARHGAP6 ARHGEF1 ARHGEF15 ARHGEF17 ARID1A ARID2 ARL11 ARPC1B ATCAY ATG16L2 ATP6V1B1 AUTS2
AVPR2 BICC1 BICRA BMI1 BOK BRD2 BTBD2 C11orf21 C11orf86 C19orf38 C1QTNF4 C8orf58 CA11 CACNB3 CACNG4 CALHM2 CAMK1 CAMK1D CAMK2N1 CAPN10 CARD10 CARNS1 CASKIN2 CASP10 CBFA2T3
CCDC102A CCDC85B CCDC88B CCM2 CCM2L CCNC CCR7 CD79B CDC25B CDC42EP2 CDC42EP5 CDC50A CDH23 CDH24 CDR2L CDV3 CELF5 CERCAM CES3 CHD3 CHRD CHRNA4 CHST12 CIMAP1B CLDN15
CLEC11A CMTM3 CMTR2 CNN2 CNPY4 COL18A1 COL6A1 COL9A3 CORO1B CORO2B COX7A1 CPEB3 CPLX1 CPNE2 CPT1C CRACR2B CRIM1 CRIP1 CRLF2 CSAD CSK CST3 CTDSP1 CTU1 CUEDC1
CYBA CYBC1 DBNDD2 DCHS1 DDAH2 DDX31 DDX56 DGAT1 DGKZ DHX15 DLG4 DLL1 DNAJB5 DNAJC5G DNASE1L2 DOCK6 DOK1 DOK4 DPP7 DTX3 DVL1 EBF4 ECE2 EFCC1 EFHD2
EGFL7 EIF4E EMID1 EMILIN1 ENKD1 ENTREP3 EPHB6 EPOR EPS8L1 EVA1B EXOC3L1 EXOC3L2 F10 FA2H FAM110A FAM167B FAM171A2 FAM89B FBXL15 FBXL8 FCGRT FES FGD1 FGD3 FGFR3
FHOD1 FKBP10 FKBP2 FLI1 FLT4 FNBP1 FOLH1 FOXO6 FOXP1 FSCN1 FUT7 FXYD6 FZD7 GABBR1 GABRA2 GALK1 GAS6 GBGT1 GCNT3 GGT7 GHDC GIMAP1 GIMAP2 GJC2 GNAI2
GNG7 GPR137B GPR162 GPSM1 GPSM3 GRID1 GSDMD GSE1 GUK1 HCFC1R1 HDAC10 HES4 HHIPL1 HIC1 HIGD2A HLX HMG20B HMGA1 HNRNPF HOXB2 HOXC8 HPCAL1 HS3ST6 HSD17B14 HSPA12B
HYAL1 ID2 IER5L IFI35 IFITM2 IGF2 IL11RA IMPDH1 INAFM1 INF2 INS-IGF2 IRF7 ISG15 ISOC2 JPH3 JPH4 KANK3 KAT2A KCNE3 KCNIP3 KCNK15 KCNQ2 KCTD15 KCTD17 KDM4C
KIAA0930 KIF26A KIFC2 KLF2 KLHL17 KPNB1 LAMC1 LAMTOR2 LCNL1 LFNG LIMS2 LRFN1 LRP3 LRRC19 LRRC4 LRRC4B LRRC75B LTB LTBP3 LY6E LYL1 MAMSTR MAP1S MAP3K11 MAP3K12
MAP4K2 MAPK11 MAPK8IP1 MARK2 MAST3 MATCAP1 MAX MBOAT7 METRN MEX3D MFNG MIB2 MLLT1 MMP15 MMP17 MMP23B MOB3A MPC2 MRPL14 MRPS34 MSI2 MSL1 MSRB2 MSX1 MUS81
MXRA8 MYLK MYO15B NAA38 NAALADL1 NALF1 NAT14 NCF4 NCKAP5L NECAB2 NEUROD2 NFASC NFATC4 NFE2 NHERF2 NICOL1 NKX2-1 NLGN2 NME3 NOL12 NOTCH1 NOTCH4 NOVA2 NPDC1 NPIPB6
NPIPB9 NPR1 NPTN NQO2 NR2F1 NR2F6 NTNG2 NTRK1 NTRK3 NUMBL NYAP1 NYNRIN ONECUT2 OPA1 OSCAR P2RX5 P3H3 P3H4 PAFAH1B1 PAFAH1B3 PAK1 PAK2 PALM PALM2AKAP2 PAN3
PARD3 PARP8 PATL1 PAXX PBX3 PCDH12 PCED1A PCGF2 PCSK1N PDE9A PDGFRB PGLS PHF8 PHOSPHO1 PIAS4 PKDCC PKN3 PLCB3 PLD3 PLPP2 PLPPR2 PLXNB2 PLXND1 PML PNMA8B
PPFIA3 PPM1N PPP1R16A PPP1R9B PPP2R5B PPP2R5C PRICKLE4 PRKD2 PRR12 PRR14 PRR5 PRR7 PRRT1 PSMB9 PSMD7 PSORS1C1 PTMS PTPRS PWWP2B PYCARD RAB3D RAMP2 RAMP3 RARG RASAL3
RASIP1 RCN3 RCOR3 RENBP REX1BD RFX1 RGL2 RGS14 RGS19 RHOG RHPN1 RILP RING1 RINL RIPK3 RNASE1 RNASEH2C RNF215 ROBO3 ROGDI RPS26 RRAS RTN2 RTN4R RTN4RL2
RUSC1 SCARF1 SCARF2 SCN1B SCN4B SDF4 SELENOW SEMA4C SFTA3 SH2D3C SH3BP1 SHANK3 SHC2 SHISA4 SHISA7 SHKBP1 SHROOM1 SIGIRR SIPA1 SIX5 SKIL SLC12A9 SLC22A23 SLC27A3 SLC29A4
SLC2A4RG SLC49A3 SLC9A9 SMAD2 SMARCD3 SMG7 SMIM29 SMO SNAPC2 SOX10 SOX18 SOX8 SPACA6 SPI1 SPON2 SRRM3 SSBP4 SSC4D SSC5D SSPOP ST3GAL2 STARD8 STAT6 STK11 STMN3
STON1 STON1-GTF2A1L STX10 SUN1 TAL1 TAOK2 TAX1BP1 TBKBP1 TCAF1 TCF7L2 TCIRG1 TCL1B TDRD10 TDRP TECPR1 TEX101 TGFB1 TGIF2 TGIF2-RAB5IF THUMPD2 TIE1 TLCD3B TLE2 TLNRD1 TLX1
TMEM121 TMEM132A TMEM160 TMEM176A TMEM184B TMEM229A TMEM240 TMEM273 TMEM51 TMEM63B TMUB1 TNFRSF10B TNFRSF4 TNFSF12 TNS1 TOR2A TOR4A TPGS1 TRADD TRAPPC2L TRAPPC5 TRIM13 TRIM6 TRIM6-TRIM34 TRIM7
TRIM8 TRPS1 TRPV2 TSC22D4 TSEN34 TSNAXIP1 TSPAN32 TSPAN4 TSPAN9 TUT4 TWF2 UBALD1 UBAP1 UBQLN4 UBR3 UBTD1 UFSP1 UNC93B1 URM1 USF2 USF3 USHBP1 USP34 UTS2 VAMP5
VANGL2 VASH1 VASP VEGFB VKORC1 VSTM2B XKR8 ZBED5 ZBTB16 ZBTB18 ZBTB46 ZDHHC8 ZEB2 ZFTA ZMIZ1 ZNF219 ZNF358 ZNF428 ZNF524 ZNF579 ZNF580 ZNF740 ZNF775 ZNF787 ZNF865
ZZEF1
